NCIH647
Homo sapiens, Harmonizome dataset CCLE Cell Line Gene Mutation Profiles

Human non-small cell lung adenosquamous carcinoma cell line, established from a 56 years old caucasian male. (BRENDA Tissue and Enzyme Source Ontology, BTO_0005294)

Set type: cell line
Association: gene-cell line associations by mutation of gene in cell line
Measurement: gene mutation by hybrid capture sequencing

Genes (81):
PGGT1B KRAS NUP214 NFATC1 TP53 MCM3AP-AS1 CDK11B TMEM123 DAPK2 TLE1 TNFAIP3 HIF1A AURKC NPAP1 MAP3K14 RANBP17 WHR1 GRIA3 NAV3 DACH1 RECQL4 NR1H2 NEK3 TRRAP PRKDC
ILK TP63 E2F1 RAPGEF2 AKAP9 MAP2K3 HNF1A EIF4E FGFR2 ADGRG4 NCOA3 ROBO1 NOTCH4 PXN TNNI3K VEGFC FGFR3 PGR MAP2K1 TTN BCL3 NCAM1 FLI1 MAP3K1 MAML3
NIN NPR1 AKAP12 CLTCL1 KLK7 FN1 GRB7 KCNH2 PCM1 EP300 GUCY2C EIF3A FANCE BCR MYCN PAX3 JARID2 PRKACB ADAM28 NPM1 CNTN6 NEK7 DNAH8 CACNB2 MAP3K4
PKN2 ITPR2 TOE1 EPHA6 LMNA CEP43
